# vascular system

Organism: Homo sapiens
Source: TISSUES (Jensen lab), knowledge channel; confidence from 1 to 5
Aspect: BrendaTissueOBO

The vessels of the body, especially the blood vessels.

Genes annotated directly: confidence 4, UniProtKB-RC (295):
ATP6AP2, C1QTNF3, TDRKH, S1PR1, MYL6, SMOC2, TBC1D8B, ANGPTL4, LIN37, COMMD6, FGF5, APP, AKAP12, ADD2, RIPK2, LRP10, CRYGS, PPP3CC, WDR41, INTS4, MCOLN1, DNAJC13, ESM1, PLOD2, EIF3M,
GATA2, CXCR3, HSDL2, TBC1D8, APBB2, TMEM126B, CSGALNACT2, NDRG1, FOSL2, EGLN1, CCN2, FOCAD, MCAM, A2M, TACC2, TBXA2R, NOB1, KLHDC1, CTNNBL1, BMAL2, PLCG1, UNC50, CALD1, NDST1, ITGA11,
ARHGAP17, ATP7A, OTOGL, CHST2, MYLK, ECE1, DROSHA, IDS, MMRN1, NOD1, PTGS2, ANXA2, PLXDC1, VCL, GNPDA2, POGLUT2, CSTF2T, VIM, ABHD18, ZNF419, ENSA, XRCC5, SUMO3, SCD5, EIF2A,
VKORC1, PHLDB2, ITGAV, MINDY3, SCPEP1, ADAMTS1, ZC3H15, HM13, FBN2, SCFD2, MRPL1, ERN1, LAS1L, TRPV4, TCTN1, HILPDA, PDE4D, PTGIS, SHROOM3, DENND1A, PROM1, MTTP, PDGFD, YIPF5, TGM2,
ELP5, ZNF71, EGLN3, CCL18, CDK5RAP3, ZNF211, APOL2, TNFAIP2, EMCN, KIF20A, PPP4R3A, STYX, ABCF3, PROCR, DGKE, TWSG1, IL33, RPA1, PLTP, GNS, ERGIC2, AGER, IRAK2, FBXO9, EXO5,
PTX3, RORA, MS4A6A, OSTF1, SPHAR, VCAM1, RASD2, JAG1, CSRP2, SLC13A4, CNN1, RANBP1, PTPRG, ARL1, DOCK5, INPP5F, NOX4, CDC5L, C1GALT1C1, WDR26, SKIL, TRMT1L, FLNB, SMTN, SNN,
CLCN2, POGK, COG6, LAMC1, TJP2, ATP13A3, DGKZ, MED6, CTHRC1, TCEAL3, TNFRSF25, ANGPT4, MCCC1, SLC14A1, ENOPH1, CRISPLD1, SELE, HEXIM1, NSUN3, VIRMA, P4HA3, SAMD9, ANP32E, TSC2, ECSCR,
FIBP, ITGA2, PGR, GFM2, ZRANB1, DPP8, SCARF1, DCBLD2, NDOR1, TCERG1, CD109, SPTAN1, CYP26B1, CDH5, SEC23IP, TAGLN, MORF4L1, POLI, STOML1, PUM1, NOTCH1, CHST1, THBS1, FOSL1, SUMO2,
USP16, NME6, HHIP, UBAC1, HERPUD1, DNAJB6, TSC22D3, TWF2, KCTD10, GLB1L2, PARP6, PGAP6, ACE, ADGRG6, ANTXR2, VCAN, APOL3, SPRY4, FADD, FGD6, NFXL1, ARNT, CDH13, EIF3K, YWHAG,
KCNMB1, PDZD11, ICAM2, SSR2, ORMDL2, JAM2, FKBP5, ABI1, GP1BA, TCEANC, CCL23, TMEM204, CFLAR, HERC6, IFITM3, GLT8D1, LIPG, SPOP, CD320, TXNDC17, RIPK1, ZNF580, CYP4X1, EIF3L, RUVBL1,
GSTM1, AEBP1, KLF6, RPL5, SECISBP2L, COPB1, SLC40A1, COQ5, CLCN3, LTAP1, MYEF2, ADH1B, MSTO1, CDCA8, AKT1S1, GRHPR, ARL4A, DIMT1, PHF10, KCNIP2, PLCD1, COX7A2, TNFAIP1, MMP10, PLEKHA8,
VWF, ATRIP, RIPK3, DYNC1LI1, SSBP3-AS1, PPP1R14A, ANGPT2, CLCN6, KCNMA1, GPBP1, PDSS1, PGM2, MYL9, SMAD7, PSMC6, CLCN5, MXD3, FN1, ARMCX1, SAMD1

Identifier: BTO:0001085
Parent terms: part of cardiovascular system
Child terms with annotated genes: blood vessel (289); vascular smooth muscle (17); pericyte (1)
